Compound: MERESTINIB
Species: Homo sapiens
Database: Probes & Drugs

Targets (17):
- NTRK1 (neurotrophic receptor tyrosine kinase 1): biochemical pActivity 5.99
- PLK4 (polo like kinase 4): biochemical pActivity 5.79
- TIE1 (tyrosine kinase with immunoglobulin like and EGF like domains 1): inhibitor; biochemical pActivity 9.05
- CYP2C9 (cytochrome P450 family 2 subfamily C member 9): biochemical pActivity 5.38
- MKNK2 (MAPK interacting serine/threonine kinase 2): biochemical pActivity 7.56
- AXL (AXL receptor tyrosine kinase): inhibitor; biochemical pActivity 7.96; cellular pActivity 8.7
- DDR1 (discoidin domain receptor tyrosine kinase 1): inhibitor; biochemical pActivity 9.02
- KDR (kinase insert domain receptor): biochemical pActivity 6.47
- CAMK4 (calcium/calmodulin dependent protein kinase IV): biochemical pActivity 5.49
- RET (ret proto-oncogene): biochemical pActivity 5.86
- MERTK (MER proto-oncogene, tyrosine kinase): inhibitor; biochemical pActivity 9.1
- DDR2 (discoidin domain receptor tyrosine kinase 2): biochemical pActivity 6.04
- TEK (TEK receptor tyrosine kinase): inhibitor; biochemical pActivity 8.4
- MKNK1 (MAPK interacting serine/threonine kinase 1): biochemical pActivity 7.52
- MST1R (macrophage stimulating 1 receptor): inhibitor; biochemical pActivity 7.92
- FLT3 (fms related receptor tyrosine kinase 3): inhibitor; biochemical pActivity 7.51
- MET (MET proto-oncogene, receptor tyrosine kinase): inhibitor, modulator; biochemical pActivity 8.52; cellular pActivity 8.33; drug target
